PMC4681751 F1
Homo sapiens, Enrichr library PFOCR Pathways 2023

Study: PMC4681751
Set type: genes read from a pathway figure of a published paper
Resource: https://pfocr.wikipathways.org/

Genes (31):
ALB APOA1 APOA2 APOE C4A C4B CCL27 CCL27B DUSP14 GM13306 HTR4 ITIH4 KRT10 LAT2 LGALS7 LGALS7B MAFF PLTP PROC SERPINA1 SERPINA1A SERPINA1B SERPINA1C SERPINA1D SERPINA1E
SYNJ2 TNF TREM1 ZFP36 ZFP365 ZNF365
